cystathionine beta-synthase activity
Xenopus tropicalis, Gene Ontology annotations

Catalysis of the reaction: L-serine + L-homocysteine = cystathionine + H2O.

Identifier: GO:0004122
Parent terms: is a hydro-lyase activity
Aspect: molecular function
Evidence codes: IEA electronic annotation

Genes annotated directly (1):
- cbs (cystathionine-beta-synthase): enables, IEA
